regulation of monocyte differentiation
Rattus norvegicus, Gene Ontology annotations

Any process that modulates the frequency, rate or extent of monocyte differentiation.

Identifier: GO:0045655
Parent terms: is a regulation of myeloid leukocyte differentiation
Regulates: regulates monocyte differentiation
Child terms with annotated genes: negative regulation of monocyte differentiation (9); positive regulation of monocyte differentiation (11)
Aspect: biological process
Evidence codes: IEA electronic annotation; ISO sequence orthology

Genes annotated directly (1):
- Foxp1 (forkhead box P1): involved in, IEA; ISO

Further genes annotated to more specific terms (20):
Acin1, Apcs, Cd4, Cd74, Cdk6, Csf1, Ctnnbip1, Dcstamp, Fes, Gpr68, Hoxa7, Il34, Inpp5d, Jun, Mir125b1, Mir125b2, Myc, RT1-Db1, Zbtb46, Zfp36l1
